microRNA set: nephric duct formation (GO:0072179)
Species: Mus musculus
Database: miEAA, GO Annotations indirect mature

microRNAs (10):
mmu-miR-129-5p, mmu-miR-1894-5p, mmu-miR-1962, mmu-miR-335-3p, mmu-miR-344g-3p, mmu-miR-3470a, mmu-miR-485-5p, mmu-miR-760-3p, mmu-miR-802-5p, mmu-miR-879-5p
